# Pyruvate metabolism

Organism: Mus musculus
Source: miEAA, KEGG mature

microRNAs (42):
mmu-miR-105, mmu-miR-122-5p, mmu-miR-127-3p, mmu-miR-149-5p, mmu-miR-150-5p, mmu-miR-181a-5p, mmu-miR-19b-3p, mmu-miR-24-3p, mmu-miR-26a-5p, mmu-miR-291a-3p, mmu-miR-294-3p, mmu-miR-295-3p, mmu-miR-301b-3p, mmu-miR-302a-3p, mmu-miR-302b-3p, mmu-miR-302d-3p, mmu-miR-324-3p, mmu-miR-329-3p, mmu-miR-342-3p, mmu-miR-34b-3p, mmu-miR-34b-5p, mmu-miR-362-3p, mmu-miR-362-5p, mmu-miR-377-3p, mmu-miR-380-3p,
mmu-miR-425-5p, mmu-miR-449a-3p, mmu-miR-466d-5p, mmu-miR-466f-3p, mmu-miR-466i-3p, mmu-miR-466i-5p, mmu-miR-466k, mmu-miR-466l-5p, mmu-miR-466q, mmu-miR-467f, mmu-miR-5127, mmu-miR-669c-3p, mmu-miR-7001-3p, mmu-miR-743a-3p, mmu-miR-758-3p, mmu-miR-7b-5p, mmu-miR-9-5p
